# ether lipid biosynthetic process

Organism: Mus musculus
Source: Gene Ontology annotations
Aspect: biological process
Evidence codes: IBA biological aspect of ancestor; IDA direct assay; IEA electronic annotation; IMP mutant phenotype; ISO sequence orthology; ISS sequence or structural similarity; TAS traceable author statement

The chemical reactions and pathways resulting in the formation of ether lipids, lipids that contain (normally) one lipid alcohol in ether linkage to one of the carbon atoms (normally C-1) of glycerol.

Genes annotated directly (8):
- Pex7 (peroxisomal biogenesis factor 7): involved in, IEA; ISO
- Fasn (fatty acid synthase): involved in, IMP (part of neutrophil differentiation; occurs in neutrophil; occurs in bone marrow) PMID:25565205; IMP (part of monocyte differentiation; occurs in monocyte; occurs in bone marrow) PMID:25565205
- Gnpat (glyceronephosphate O-acyltransferase): acts upstream of or within, TAS PMID:10456321; IMP PMID:12874108 | involved in, IEA; IBA; ISO
- Far1 (fatty acyl CoA reductase 1): involved in, ISS; IEA; ISO
- Dhrs7b (dehydrogenase/reductase 7B): involved in, IMP PMID:22863804; IMP (part of neutrophil differentiation; occurs in neutrophil; occurs in bone marrow) PMID:25565205
- Agps (alkylglycerone phosphate synthase): involved in, ISS; IEA
- Peds1 (plasmanylethanolamine desaturase 1): involved in, IDA PMID:32209662; ISS; IBA; IEA
- Selenoi (selenoprotein I): involved in, IMP PMID:38582453

Further genes annotated to more specific terms (5):
- Chpt1 (choline phosphotransferase 1)
- Lpcat2 (lysophosphatidylcholine acyltransferase 2)
- Pla2g4a (phospholipase A2, group IVA (cytosolic, calcium-dependent))
- Pla2g4c (phospholipase A2, group IVC (cytosolic, calcium-independent))
- Pla2g5 (phospholipase A2, group V)

Identifier: GO:0008611
Synonyms: ether lipid anabolism; ether lipid biosynthesis; ether lipid formation; ether lipid synthesis
Parent terms: is a lipid biosynthetic process; is a ether lipid metabolic process; is a glycerol ether biosynthetic process
Child terms with annotated genes: platelet activating factor biosynthetic process (5)
